Disease: Communicating Hydrocephalus
Species: Homo sapiens
Database: DisGeNET, curated associations
UMLS: C0009451
Class: Disease or Syndrome

Associated genes (7):
- CCND2 (cyclin D2): score 0.30; CTD; 1 papers
- THAS (thoracoabdominal syndrome): score 0.30; CTD; 1 papers
- SIN3A (SIN3 transcription regulator family member A): score 0.30; CTD; 1 papers
- HYDIN (HYDIN axonemal central pair apparatus protein): score 0.30; CTD; 2 papers
- IFT122 (intraflagellar transport 122): score 0.30; CTD; 1 papers
- CCDC88C (coiled-coil and HOOK domain protein 88C): score 0.30; CTD; 0 papers
- CRPPA (CDP-L-ribitol pyrophosphorylase A): score 0.30; CTD; 1 papers
